Cell type: Cms, Heart
Species: Mus musculus
Database: singleCellBase
Papers: PRMT1-p53 Pathway Controls Epicardial EMT and Invasion
Tissue: Heart

Markers, PMID 32521264 (2):
- Nppa (natriuretic peptide type A)
- Myh6 (myosin, heavy polypeptide 6, cardiac muscle, alpha)
